beta-alanine transport (GO:0001762)
Homo sapiens, miEAA, GO Annotations indirect mature

microRNAs (2):
hsa-miR-148b-3p, hsa-miR-26b-5p
